Gene set: PMC8384902-mmc5.xlsx-H2107 PROX1 ChIP-Symbol PROX1
Species: Homo sapiens
Database: Enrichr library Rummagene transcription factors
Study: PMC8384902
Set type: gene sets mined from supplementary tables of open-access papers
Resource: https://rummagene.com/

Genes (837):
AAAS, ABCB9, ABHD11, ACAA2, ACOX1, ACTL10, ACTN4, ADAM15, ADGRG1, ADIPOR1, AGAP3, AHNAK, AKAP8, AKAP8L, AKR1B1, ALDH16A1, ALG5, AMDHD2, ANAPC16, ANKRD17, ANKRD46, ANXA2, ANXA2P2, AP2S1, AP4M1,
APC2, ARAP1, ARHGEF19, ARHGEF2, ARHGEF39, ARL6IP4, ARMH3, ARPC5L, ASCC1, ASCL1, ATF3, ATF4, ATG101, ATG16L2, ATP1A1, ATP2C1, ATP5F1B, ATP5F1D, ATP5PD, ATP6V0C, ATP8B1, B3GNT5, B3GNT8, BANF1, BANP,
BAZ2A, BCAR3, BCKDHA, BCL2, BCL2L1, BCL6, BCL9L, BCR, BLCAP, BMF, BORCS6, BRICD5, BRIX1, BSCL2, BTBD17, BTBD19, BTBD3, BTF3L4, BTG2, C2CD2L, CA5A, CA8, CACHD1, CACNA2D1, CALM3,
CALR, CAP1, CAPZB, CARMIL1, CASD1, CASP8, CATSPERD, CBARP, CBFA2T2, CCDC106, CCDC107, CCDC167, CCDC40, CCDC85B, CCL28, CCNF, CCNL1, CCT6A, CDC26, CDK5, CDK5R1, CDK5RAP3, CDKN2C, CEACAM1, CEACAM5,
CEACAM6, CEACAM7, CENPX, CEP250, CEP295, CFAP61, CFL1, CHD2, CHD7, CHN1, CHN2, CIRBP, CITED2, CKS1B, CKS2, CLDN3, CLDN4, CMIP, CNIH2, CNPY4, COBL, COPS6, CORO1C, CORO2B, COX18,
COX20, COX8A, COXFA4L2, CPD, CPLANE2, CPNE1, CPSF1, CPSF7, CPVL, CRACDL, CRIP1, CRIP2, CRNKL1, CSRNP3, CTC1, CTDSP2, CUEDC1, CUL5, CYB5D1, CYB5R1, CYBA, DAZAP1, DBH, DDC, DDIT4,
DENND4A, DHX9, DLX5, DLX6, DNASE2, DOHH, DPAGT1, DPH7, DPM2, DPYSL3, DRC8, DSP, DUSP4, DYNLT4, E2F2, ECH1, EEIG1, EFEMP2, EFHD2, EFNA3, EHBP1L1, EIF1AD, ELF3, ENC1, EPB41L4B,
EPCAM, EPHB3, EPHX1, EPOR, ERN1, ETHE1, ETS1, ETS2, EXO1, EXOSC5, EXOSC8, FADS1, FADS2, FAM174B, FAM174C, FAM47E, FAM47E-STBD1, FAM89B, FAR2, FARSA, FASTK, FAU, FBF1, FCGRT, FEN1,
FGGY, FIBP, FKBP1A, FKBP1C, FKRP, FLAD1, FLRT1, FOXA2, FOXG1, FOXJ3, FOXK1, FOXK2, FOXO6, FOXP4, FRMD8, FRMD8P1, FRY, FZR1, GAB2, GAB4, GADD45A, GADD45G, GADD45GIP1, GAL3ST3, GBA2,
GDF5, GGCX, GHRH, GINS2, GLB1L3, GLCCI1, GLRX5, GNG3, GOLGA1, GPR68, GPRC5B, GPT, GRAMD2A, GRAP2, GRIK3, GRP, GSE1, GSTZ1, GTSE1, H1-4, H1-5, H1-6, H2AC12, H2AC4, H2AC7,
H2AC8, H2BC11, H2BC13, H2BC5, H3-3A, H3-5, H3C13, H3C14, H3C15, H3C2, H4C1, H4C11, H4C12, H4C13, H4C14, H4C15, H4C16, H4C2, H4C3, H4C4, H4C5, H4C6, H4C8, H4C9, HDGF,
HES1, HEXB, HEY1, HINFP, HINT2, HMG20B, HNRNPA3, HNRNPL, HNRNPR, HNRNPU, HNRNPUL2, HOOK2, HOXB2, HOXB3, HOXB4, HOXB5, HOXB6, HOXB7, HOXB8, HOXB9, HOXD10, HOXD11, HOXD8, HOXD9, HS6ST1,
ICA1, ID2, ID3, IGFBP5, IGSF3, INPPL1, INSM1, INTS1, IRF2BP2, IRF2BPL, IRGQ, ISL1, ISYNA1, ITPKB, ITPRID1, JAG2, JMJD1C, JUN, JUNB, JUND, KANSL1, KASH5, KAT5, KCNA1, KCNB2,
KCNH2, KCNIP3, KCNMB2, KCNN4, KCTD2, KDM3B, KDM5B, KDM6B, KHDC4, KIF19, KIF21B, KIFC2, KIFC3, KITLG, KLF1, KLF10, KLF6, KLF7, KLHL12, KMT2D, KRT18, KRT7, KRT8, KRT80, KRT86,
KRTCAP2, LAMTOR1, LBHD1, LCA5, LDLR, LGALS3BP, LIFR, LIMS1, LMBR1L, LMNA, LMO3, LONP1, LPGAT1, LPIN1, LRATD2, LRIF1, LRP1, LRRC10B, LRRC14, LRRC24, LRRC45, LRRC75A, LRTOMT, LSM4, LTBP3,
MAFK, MAML3, MANBAL, MAP3K11, MAP3K12, MAP6D1, MAPK1IP1L, MARCKS, MAT2A, MATR3, MBIP, MBLAC1, MBNL3, MCFD2, MCM7, MDGA1, MDM2, MDM4, MED17, MED27, MED4, MEF2D, MEPCE, MEX3A, MFSD11,
MFSD12, MFSD2A, MFSD6, MGLL, MGST2, MICOS10, MICOS10-NBL1, MICU2, MID1IP1, MIDN, MKRN1, MKRN4P, MLST8, MLXIP, MPG, MPHOSPH9, MRPL24, MRPL38, MRPL49, MRPL58, MRPS12, MRPS23, MS4A15, MS4A8, MSH2,
MSI2, MSMP, MTA1, MTA2, MTHFD2L, MTRFR, MTURN, MTX1, MUC1, MUS81, MYCL, MYCLP1, MYG1, MYH9, MYL12A, MYL12B, MYLIP, NAA20, NAA38, NACA, NAIF1, NAV1, NBL1, NCALD, NCAM1,
NCK2, NCOA3, NDUFA11, NEB, NECAB3, NELL1, NEURL1B, NFE2L2, NFIB, NFIX, NFKBIB, NFYA, NHS, NIBAN2, NIPBL, NIPSNAP2, NKAIN2, NKX2-1, NNAT, NOD1, NPFF, NPL, NR4A1, NRCAM, NRDC,
NRXN1, NTN3, NUAK2, NUDT14, NUMA1, NUP107, NUP54, NUP85, NXPH4, OARD1, ODC1, OGFOD2, OTUB1, P3H1, PAK5, PARP6, PARS2, PAX9, PBX1, PBXIP1, PCM1, PCNX3, PCSK1, PDPK1, PDPK2P,
PEG10, PELI2, PER1, PERP, PEX5L, PFAS, PFDN5, PFN2, PGLYRP4, PGP, PHC2, PHLPP2, PIGP, PIH1D1, PIK3C2B, PINLYP, PIP5KL1, PITPNM2, PLEKHG2, PLK3, PLXNA2, PLXND1, PMVK, PNPO, POLE3,
POMT2, POU2AF3, PPCS, PPP1R12C, PPP1R15B, PPP1R35, PRDM11, PRIM1, PRKCI, PROX1, PRPF4, PRR15L, PSAP, PSG1, PSG3, PSG4, PSG6, PSG7, PSG8, PSG9, PSMB7, PSMG3, PSPH, PTGES3, PTPRJ,
PTRH1, PUM2, PYCR2, PYGO2, QPCT, RAB26, RAB36, RAB3B, RABGAP1L, RAD1, RAD23A, RANBP3, RAPGEF5, RASD1, RASGEF1B, RASSF6, RBM12, RBM38, RBM39, RBMX, RBPJ, RCAN1, RDH10, RECQL4, REEP3,
RFTN1, RFX2, RGP1, RGS16, RHBDF1, RHOF, RICTOR, RIMKLA, RINL, RIPPLY3, RNF11, RNF181, RNF183, RNF19A, RNFT2, ROBO1, RPA3, RPL38, RPL4, RPL7, RPL8, RPLP1, RPS15, RPS19BP1, RRM2,
RSPH1, RSPH14, RUNX1T1, RXFP4, SACK1F, SAE1, SAFB, SAFB2, SARAF, SARS2, SART1, SASS6, SATB2, SAXO6, SCAND1, SCARB2, SCG2, SCG5, SCGN, SCN3A, SCOC, SCRN2, SDCBP2, SDHAF2, SDK2,
SEC11C, SEC14L1, SECISBP2, SEM1, SERGEF, SETBP1, SETD1B, SF3B2, SGCE, SH2D6, SH3BP2, SH3BP4, SHC1, SHMT2, SIPA1L3, SIRT2, SIX1, SIX4, SLC16A7, SLC1A5, SLC25A25, SLC25A45, SLC33A2, SLC35D3, SLC36A4,
SLC37A1, SLC39A4, SLC3A2, SLC4A2, SLC7A11, SLC7A5, SLCO3A1, SMAD9, SMARCA4, SMC2, SMG9, SMIM8, SNAPC5, SNTG2, SOCS4, SOX1, SOX2, SOX4, SP2, SP6, SPAG4, SPAG8, SPRING1, SPRYD3, SRCIN1,
SRL, SRP9, SRSF1, SRSF2, SSBP4, ST18, STARD10, STEAP3, STK24, STRAP, STRN4, STX5, SUMF2, SUSD6, SWSAP1, SYCE2, SYPL1, SYT4, SYT7, SYTL3, TAF1D, TAF6, TAF6L, TAMALIN, TARBP1,
TARBP2, TARDBP, TBC1D16, TBC1D24, TBC1D8, TBL1XR1, TCF12, TCF4, TEAD1, TEDC1, TEDC2, TEN1, TFAP2A, TFF3, TGFB2, TGIF1, TGOLN2, THBS3, TIAM1, TIGD3, TLE3, TM7SF2, TMCC1, TMCC2, TMEM107,
TMEM132A, TMEM151A, TMEM167B, TMEM168, TMEM179B, TMEM181, TMEM184A, TMEM223, TMEM258, TMEM51, TMEM63A, TMEM63C, TMEM88, TMPO, TMPRSS3, TMUB1, TNK2, TNS2, TOMM20, TOMT, TOX, TOX3, TP53I11, TP53INP2, TRAF3IP2,
TRAF7, TREM1, TRIB1, TRIB2, TRIM46, TRIM65, TRIO, TRIQK, TRIT1, TRMT13, TSFM, TTC14, TTC16, TTC3, TTC39C, TTC7A, TTC9, TTC9C, TUBA1A, TUBA1B, TUBA1C, TUT1, TXNDC11, TXNDC12, U2AF2,
UBASH3A, UBC, UBE2Q1, UGCG, UNK, UQCC3, USP13, USP36, VAMP2, VAV2, VEPH1, VEZF1, VMAC, VPS39, WDHD1, WDR31, WDR74, WDR87, WDTC1, XBP1, XRCC1, YBX1, YIF1A, YWHAZ, YY1,
ZBTB7B, ZBTB7C, ZC3H12C, ZC3H4, ZC3H7A, ZCWPW1, ZFP36, ZFP36L2, ZFTRAF1, ZIC2, ZIC5, ZMYND12, ZMYND8, ZNF117, ZNF221, ZNF284, ZNF3, ZNF428, ZNF490, ZNF532, ZNF575, ZNF579, ZNF580, ZNF595, ZNF608,
ZNF706, ZNF708, ZNF716, ZNF718, ZNF726, ZNF728, ZNF732, ZNF90, ZNHIT2, ZNRD2, ZNRF2, ZWILCH
